microRNA set: ion channel modulating, G protein-coupled receptor signaling pathway (GO:0099105)
Species: Homo sapiens
Database: miEAA, GO Annotations indirect mature

microRNAs (15):
- hsa-miR-373-5p
- hsa-miR-4680-5p
- hsa-miR-7158-3p
- hsa-miR-6848-3p
- hsa-miR-2116-3p
- hsa-miR-372-5p
- hsa-miR-125b-5p
- hsa-miR-335-5p
- hsa-miR-371a-5p
- hsa-miR-616-5p
- hsa-miR-6749-3p
- hsa-miR-6843-3p
- hsa-miR-371b-5p
- hsa-miR-3663-5p
- hsa-miR-203b-3p
